Organism: Homo sapiens
Source: Probes & Drugs

Targets (6):
- AMPC: biochemical pActivity 5.5
- DDIT3 (DNA damage inducible transcript 3): biochemical pActivity 5.7
- HTT (huntingtin): biochemical pActivity 4.65
- LEF: biochemical pActivity 4.9
- MAPT (microtubule associated protein tau): biochemical pActivity 4.8
- RORC (RAR related orphan receptor C): biochemical pActivity 4.85

Compound: PD228514
